Gene list: Vaccinia virus Ankara 78.7k Ankyrin repeat protein f1
Species: Homo sapiens
Database: Enrichr library Virus-Host PPI P-HIPSTer 2020
Set type: human proteins that interact, or are predicted to interact, with a virus or viral protein
Resource: http://phipster.org/

Genes (453):
Q5SRD3 YWHAG ANKRD34A TUBA3E BARD1 ANKRD33 POTEF ANKRD16 ANKRD30A ISG15 FEM1C TP53 PRKACB ESPN BRSK1 GABPB1 ASB4 MAPK11 RNF10 ANKRD42 HIPK1 PSMC1 ABTB2 MAP3K6 KANK2
ANKRD62 ATM MARK3 ANKRD18A PLEC LRRK1 ANKRD10 ANKRD55 UACA APP ANKMY2 MAST4 ILK IKBKE BCORL1 ACAP3 TRPA1 TNKS2 CASP3 USH1G INVS UBC SOWAHB PNCK ANKRD2
ASB8 PPP1R13L PPP1R16A ANKZF1 MYO16 TRPC5 SOWAHC POTEJ NFKBIB POTEG AGAP3 MAP3K13 NUAK1 SBK2 ASB9 HSPA4 BRCA1 TRPV5 SOWAHD PHKG2 MINK1 TSSK1B OTC TUBB2A POTEA
FN1 STAT1 A8MYG8 TNNI3K GRK6 CASP9 FYN TRPV2 ASB18 GSK3B ASB2 POTEH CASP5 NEK3 ANKS1B GAK ANKRD13C ASAP1 ANKRD24 NUDT12 AGAP2 ANKRD52 ANKRD40 LRRK2 HIPK4
NFKBIE GATA6 ERBB2 SNRK TRIM28 AURKA PRKCA TUBB8 RELA TANC1 TUBB ANKRD18B TRPC7 ANKAR SRC RNF113B ESR1 AGAP7P RFXANK PRKCQ ANKRA2 CASP2 TNKS AGAP4 MAP3K12
SIK3 CAMK1D PRICKLE1 CASP10 CDK11A ANKRD45 FEM1B MAPK6 ASB3 MELK PPP1R27 MAP3K1 ANKRD19P DZANK1 NFKBIA SOWAHA CASP8 PPP1R12A HACE1 ANKRD61 CASP14 ANKRD46 ANKRD66 ANKRD13A CDK2
CLPB ANKLE1 TUBA1C ERBB3 AURKC ABTB3 ANKFN1 NLK PSMD4 STAT3 PAK2 MAST3 RIPK4 ANKMY1 CASP4 CTTNBP2 YWHAZ NIM1K MAPK8 EHMT2 TONSL NOTCH3 NRARP TEX14 ASB7
RELB ASB10 KANK4 ASB1 PPP2CA CSNK1A1 KANK1 PRICKLE2 MIB1 TANC2 GIT2 PAK3 CDK11B TRIO TP53BP2 CDK4 BCL3 RBPJ ANKDD1B CDK1 MAPK7 ANKRD33B LHX8 ANKRD63 ZDHHC13
MAPK4 ACBD6 CCDC144A GLS RPS3 ANKRD13B ERBB4 TUBB3 PRKCH ANKEF1 ANKRD17 ANKRD34C PPP1R16B ELK3 PRKX ANKRD49 CASP7 ANKRD54 PRKG2 ANKRD20A2P AKT3 PXN DCLK1 AGAP5 SQSTM1
ASB11 ANKFY1 ASB5 MYO3B CILK1 TUBA1B ANKRD11 CDKN2C PRKAA1 PRKACA ETS2 EGFR ABTB1 TRPV6 KDM1A MAPK13 PAK1 POTEE ANKRD20A5P ANKRD34B MKNK2 ANKRD39 CSNK2A3 STK11 PLK2
ESPNL DAPK1 PDLIM1 CAMTA2 STK32A TUBB4A ACAP2 ANKRD44 GRB2 Q5T2P9 POTED NOTCH2 ANK3 BANK1 ANKRD37 ANKRD27 MPHOSPH8 SHANK3 SFN CDK6 MAP3K19 CASKIN1 POTEB POLR1G CDKL1
OXSR1 PRKY BCOR PRKCE ANKRD12 ASB6 ANKRD23 AKT1 ASB12 ANKRD20A4P GRK5 DAPK3 MAST1 PSKH1 CSNK1D YWHAE POTEM CLIP3 ANKRD26 UBD EHMT1 ANKRD36B CDC42BPG POTEB2 TRPC6
ANKRD20A8P PRKACG TUBB6 FEM1A MAPK14 ASB16 RAB23 ASZ1 MAP4K1 ANKRD9 ANKS3 CAMTA1 SLF1 TUBA8 POTEI ANKDD1A ASB13 TSSK3 PIK3AP1 KANK3 MIB2 LMCD1 ANKHD1 ANKS6 POTEC
GPANK1 TUBA4B RNASEL ASB14 TUBA3C ANKRD26P1 GLS2 PRKCD SHANK1 MAPK15 GABPA ANKRD7 GABPB2 ANKRD31 ANKRD20A1 PTK6 YWHAB TUBA1A CDKN2D CDKN2A CSNK2A1 WTIP AGAP11 PLK3 ANKRD29
PPP1R12B CDKL3 CASP1 ANKRD36 ZDHHC17 PLK1 NEK10 ASPG MAPK3 LIMS2 RAI14 SUMO2 HECTD1 ANKS1A FANK1 IBTK ANKRD22 CCDC144BP TRANK1 TRPC1 STK33 ASAP3 NFKBIL1 STK4 ANKLE2
CDKN2B DYRK4 KRIT1 PPP1CC ABHD17B PLA2G6 TRPV1 ANKIB1 MAPK1 RPS6KA4 TUBB2B TUBB4B REL ANKRD1 NOTCH4 PPP1CA GRK1 LIMD1 NEK9 SNCAIP PDPK2P ANK2 MAP3K4 CHUK ANKRD53
PRKCI CLIP4 MSN OSTF1 AGAP1 YWHAQ IKBKB ANKRD60 STX3 CIT IRAK2 NFKB2 OSBPL1A ANKRD30BL LATS1 DCLK3 ANKRD50 KIDINS220 DGKI ANKS4B ACAP1 ANKRD30B NFKB1 ANKRD35 STX2
NOTCH1 TRPC4 EP300 DDR2 ANKRD65 DGKZ ASB15 NFKBID CDK20 TAP2 ANKRD28 PPP1CB NFKBIZ PPP1R13B ANKRD36C ANKRD6 YWHAH STK25 ANK1 VCAM1 PSMD10 ANKK1 ISL1 MTPN CASKIN2
PPP1R12C ANKRD20A3P A8MQB9
